Organism: Rattus norvegicus
Source: Gene Ontology annotations
Aspect: biological process
Further genes annotated only to more specific terms: 369
Evidence codes: IBA biological aspect of ancestor; IEA electronic annotation; ISO sequence orthology; ISS sequence or structural similarity

Genes annotated directly (12):
- Clec4e (C-type lectin domain family 4, member E): acts upstream of or within, ISO | involved in, ISS; ISO
- Cyba (cytochrome b-245 alpha chain): involved in, ISS; IBA; IEA; ISO
- Defb19 (defensin beta 19): involved in, IEA; IBA
- Defb21 (defensin beta 21): involved in, IEA; IBA; ISO
- Defb28 (defensin beta 28): involved in, IEA; IBA
- Defb30 (defensin beta 30): involved in, IEA; IBA
- Fcer1g (Fc epsilon receptor Ig): acts upstream of or within, ISO | involved in, IBA
- Ifnl1 (interferon, lambda 1): involved in, IBA; IEA
- Ifnl3 (interferon, lambda 3): acts upstream of or within, ISO | involved in, IBA; IEA
- Mx1 (MX dynamin like GTPase 1): involved in, ISS
- Sting1 (stimulator of interferon response cGAMP interactor 1): involved in, ISS; IBA; IEA; ISO
- Trim28 (tripartite motif-containing 28): acts upstream of or within, ISO | involved in, IBA; IEA

Genes annotated directly: involved in, IEA (24):
Bpifc, Pycard, Defb20, Defb22, Traf3, Defb105b, Defb49, Ly96, Nlrp1b, Defb17, Defb23, Irf7, Defb27, Defb26, Defb36, Ticam1, Nlrp1a, Pglyrp1, Defb18, Defb25, Defb105a, Defb29, Trim14, Defb13

Genes annotated directly: involved in, IBA; ISO (5):
Apcs, Defa5, Lbp, Np4, Rnase6

Genes annotated directly: involved in, IBA (69):
- Anks6 (ankyrin repeat and sterile alpha motif domain containing 6)
- Bpi (bactericidal/permeability-increasing protein)
- Bpifa5 (BPI fold containing family A, member 5)
- Bspry (B-box and SPRY domain containing)
- Crp (C-reactive protein)
- Defa24 (defensin alpha 24)
- Defa3 (defensin alpha 3)
- Defa31 (defensin alpha 31)
- Defa6 (defensin alpha 6)
- Defa8 (defensin alpha 8)
- Defa9 (defensin alpha 9)
- Defal1 (defensin alpha-like 1)
- Ecsit (ECSIT signaling integrator)
- Ifgga2l1 (interferon-gamma-inducible GTPase 2 like 1)
- Ifgga4l (interferon-gamma-inducible GTPase 4 like)
- Ifi47 (interferon gamma inducible protein 47)
- Igtp (interferon gamma induced GTPase)
- LOC134483037 (interferon-inducible GTPase 1-like)
- Lrrd1 (leucine-rich repeats and death domain containing 1)
- Ly86 (lymphocyte antigen 86)
- Mefv (MEFV innate immunity regulator, pyrin)
- Mptx1 (mucosal pentraxin 1)
- Myd88
- Ppp1r14b (protein phosphatase 1, regulatory (inhibitor) subunit 14B)
- Ppp1r14bl1 (protein phosphatase 1, regulatory (inhibitor) subunit 14B like 1)
- Ratnp-3b (defensin rat NP-3 precursor)
- Relb (RELB proto-oncogene, NF-kB subunit)
- Rfpl4a (ret finger protein-like 4A)
- RGD1559575 (similar to novel protein)
- Rnf39 (ring finger protein 39)
- Traf6 (TNF receptor associated factor 6)
- Trim13 (tripartite motif-containing 13)
- Trim17 (tripartite motif-containing 17)
- Trim21 (tripartite motif-containing 21)
- Trim27 (tripartite motif-containing 27)
- Trim30c (tripartite motif-containing 30C)
- Trim31 (tripartite motif-containing 31)
- Trim34 (tripartite motif-containing 34)
- Trim35 (tripartite motif-containing 35)
- Trim39 (tripartite motif-containing 39)
- Trim40 (tripartite motif-containing 40)
- Trim43a (tripartite motif-containing 43A)
- Trim44 (tripartite motif-containing 44)
- Trim50 (tripartite motif-containing 50)
- Trim54 (tripartite motif-containing 54)
- Trim55 (tripartite motif-containing 55)
- Trim56 (tripartite motif containing 56)
- Trim58 (tripartite motif-containing 58)
- Trim59 (tripartite motif-containing 59)
- Trim6 (tripartite motif containing 6)
- Trim62 (tripartite motif-containing 62)
- Trim63 (tripartite motif containing 63)
- Trim68 (tripartite motif containing 68)
- Trim69 (tripartite motif-containing 69)
- Trim7 (tripartite motif-containing 7)
- Trim72 (tripartite motif containing 72)
- Triml1 (tripartite motif family-like 1)
- Triml2 (tripartite motif family-like 2)
- Wap (whey acidic protein)
- Wfdc10a (WAP four-disulfide core domain 10A)
- Wfdc12 (WAP four-disulfide core domain 12)
- Wfdc15b (WAP four-disulfide core domain 15B)
- Wfdc16 (WAP four-disulfide core domain 16)
- Wfdc18 (WAP four-disulfide core domain 18)
- Wfdc2 (WAP four-disulfide core domain 2)
- Wfdc21 (WAP four-disulfide core domain 21)
- Wfdc3 (WAP four-disulfide core domain 3)
- Wfdc5 (WAP four-disulfide core domain 5)
- Wfdc9 (WAP four-disulfide core domain 9)

Genes annotated directly: acts upstream of or within, ISO (16):
- Atg14 (autophagy related 14)
- Atg5 (autophagy related 5)
- Atg7 (autophagy related 7)
- Atg9a (autophagy related 9A)
- Clec4d (C-type lectin domain family 4, member D)
- Epg5 (ectopic P-granules 5 autophagy tethering factor)
- Fbxo9 (f-box protein 9)
- Fosl2 (FOS like 2, AP-1 transcription factor subunit)
- Ipo7 (importin 7)
- Muc19 (mucin 19, oligomeric)
- Ndufs4 (NADH:ubiquinone oxidoreductase subunit S4)
- Rb1cc1 (RB1-inducible coiled-coil 1)
- Rnf170 (ring finger protein 170)
- Sdhaf4 (succinate dehydrogenase complex assembly factor 4)
- Spon2 (spondin 2)
- Trex1 (three prime repair exonuclease 1)

Genes annotated directly: involved in, ISO (37):
Alpk1 Ang App B2m C3 C9 Calca Cd59b Clec4a Clec7a Ddx3x Defb24 Garin5a Gbp1 Ifi27 Ifnb1 Krt16 LOC100361866 Mbl2 Mir146a Nlrp9 Npy Nqo1 Otulin Pld4
Polr3a Ptx3 Rnase3 Skp2 Slpi Tac1 Tlr2 Tlr4 Trim32 Ttc4 Usp10 Vip

Genes annotated directly: involved in, ISS; IBA; ISO (4):
- Bst2 (bone marrow stromal cell antigen 2)
- Irgm (immunity-related GTPase M)
- Bpifa1 (BPI fold containing family A, member 1)
- Tifa (TRAF-interacting protein with forkhead-associated domain)

Genes annotated directly: involved in, IEA; ISO (22):
Defb1, Nod2, Tlr9, Rab2b, Ifih1, Vnn1, Tlr7, Jchain, Tbk1, Uba7, Ube2l6, Irf5, Inava, Tlr3, Rarres2, Cybb, Defb15, Nlrc5, Rig1, Defb34, Rnaset2, Defb43

Genes annotated directly: involved in, ISS; ISO (5):
Cybc1, Cyld, Mavs, Pld3, Syk

Genes annotated directly: involved in, IBA; IEA; ISO (9):
Adam15, Ankrd17, Camp, Clec5a, Irak1, Isg15, Malt1, Mfhas1, Ripk2

Genes annotated directly: involved in, ISS; IEA; ISO (4):
Bcl10 Lcn2 Msrb1 Pja2

Shown not to apply (1):
- Nrros (negative regulator of reactive oxygen species): involved in, ISS; ISO

GO term: innate immune response
Innate immune responses are defense responses mediated by germline encoded components that directly recognize components of potential pathogens.
Identifier: GO:0045087
Synonyms: innate immunity; nonspecific immune response
Parent terms: is a immune response; is a defense response to symbiont
Child terms with annotated genes: complement activation, lectin pathway (16); innate immune response in mucosa (44); natural killer cell mediated immunity (46); natural killer cell activation involved in immune response (19); complement activation, alternative pathway (9); induced systemic resistance (1); response to type I interferon (50); response to type II interferon (148); response to type III interferon (5); host-mediated suppression of symbiont invasion (26); antifungal innate immune response (15); antibacterial innate immune response (23); antiviral innate immune response (100); complement activation, GZMK pathway (13)
